Organism: Mus musculus
Source: Gene Ontology annotations
Aspect: biological process
Evidence codes: IBA biological aspect of ancestor; IDA direct assay; IEA electronic annotation; IGI genetic interaction; IMP mutant phenotype; ISO sequence orthology; ISS sequence or structural similarity

Genes annotated directly (33):
- Armc5 (armadillo repeat containing 5): acts upstream of or within, IMP (occurs in CD4-positive, alpha-beta T cell; results in development of T-helper 1 cell) PMID:28169274; IMP (occurs in CD4-positive, alpha-beta T cell; results in development of T-helper 17 cell) PMID:28169274
- Ccnd3 (cyclin D3): acts upstream of or within, IMP PMID:14706337
- Cd151 (CD151 antigen): acts upstream of or within, IMP PMID:15199151
- Cd70 (CD70 antigen): involved in, IDA PMID:9366422; IDA PMID:9620608
- Crip3 (cysteine-rich protein 3): acts upstream of or within, IMP PMID:11713292
- Ctps1 (cytidine 5'-triphosphate synthase 1): involved in, ISS; IEA; ISO
- Cxcl12 (C-X-C motif chemokine ligand 12): acts upstream of or within, IMP PMID:12707343
- Cxcr4 (C-X-C motif chemokine receptor 4): acts upstream of or within, IMP PMID:12707343
- Dock2 (dedicator of cyto-kinesis 2): acts upstream of or within, IMP PMID:12871644
- Ebi3 (Epstein-Barr virus induced gene 3): involved in, IDA PMID:12121660; IBA
- Fkbp1a (FK506 binding protein 1a): acts upstream of or within, IMP PMID:14605212
- Fkbp1b (FK506 binding protein 1b): acts upstream of or within, IMP PMID:14605212
- Gja1 (gap junction protein, alpha 1): involved in, IMP PMID:26648560
- Il23a (interleukin 23, alpha subunit p19): acts upstream of or within, IDA PMID:16982811
- Lipa (lipase A, lysosomal acid type): acts upstream of or within, IMP PMID:19179613; IMP PMID:24287405
- Lmbr1l (limb region 1 like): involved in, IMP PMID:31073040
- Malt1 (MALT1 paracaspase): acts upstream of or within, IMP PMID:14576442
- Msn (moesin): involved in, ISS; IEA; ISO
- Muc19 (mucin 19): acts upstream of or within, IMP PMID:37475871
- Ncstn (nicastrin): acts upstream of or within, IMP PMID:17913918
- P2rx7 (purinergic receptor P2X, ligand-gated ion channel, 7): acts upstream of or within, IMP (occurs in spleen) PMID:15914561
- Prdx2 (peroxiredoxin 2): acts upstream of or within, IMP (occurs in thymus) PMID:15259009
- Psmb10 (proteasome (prosome, macropain) subunit, beta type 10): acts upstream of or within, IMP PMID:15199151
- Ptprc (protein tyrosine phosphatase receptor type C): acts upstream of or within, IMP PMID:12902479
- Rasgrp1 (RAS guanyl releasing protein 1): involved in, IEA; ISO
- Rc3h1 (RING CCCH (C3H) domains 1): acts upstream of or within, IGI with Rc3h2 PMID:23583643 | involved in, IEA
- Rc3h2 (ring finger and CCCH-type zinc finger domains 2): acts upstream of or within, IGI with Rc3h1 PMID:23583643 | involved in, IEA
- Ripk2 (receptor (TNFRSF)-interacting serine-threonine kinase 2): acts upstream of or within, IMP PMID:14638696
- Slfn2 (schlafen 2): involved in, IDA PMID:33986151
- Tnfrsf4 (tumor necrosis factor receptor superfamily, member 4): involved in, ISO
- Tnfsf4 (tumor necrosis factor (ligand) superfamily, member 4): involved in, ISO; IEA
- Washc1 (WASH complex subunit 1): involved in, IMP PMID:23275443
- Zbtb32 (zinc finger and BTB domain containing 32): acts upstream of or within, IMP PMID:15542853

Further genes annotated to more specific terms (23):
- Abl1 (Abl proto-oncogene 1, non-receptor tyrosine kinase)
- Alkbh5 (alkB homolog 5, RNA demethylase)
- Bax (BCL2-associated X protein)
- Cd209a (CD209a antigen)
- Cd209c (CD209c antigen)
- Cd209e (CD209e antigen)
- Dock8 (dedicator of cytokinesis 8)
- Elf4 (E74 like ETS transcription factor 4)
- Ephb6 (Eph receptor B6)
- Fyn (Fyn proto-oncogene, Src family tyrosine kinase)
- Il15 (interleukin 15)
- Itgad (integrin, alpha D)
- Itgal (integrin alpha L)
- Itgam (integrin alpha M)
- Itgb2 (integrin beta 2)
- Lilrb4a (leukocyte immunoglobulin-like receptor, subfamily B, member 4A)
- Myc (Myc proto-oncogene, bHLH transcription factor)
- Rps6 (ribosomal protein S6)
- Satb1 (special AT-rich sequence binding protein 1)
- Slc11a1 (solute carrier family 11 (proton-coupled divalent metal ion transporters), member 1)
- Tnfsf18 (tumor necrosis factor (ligand) superfamily, member 18)
- Trp53 (transformation related protein 53)
- Wnt4 (WNT family member 4)

GO term: T cell proliferation
The expansion of a T cell population by cell division. Follows T cell activation.
Identifier: GO:0042098
Synonyms: T lymphocyte proliferation; T-cell proliferation; T-lymphocyte proliferation
Parent terms: is a T cell activation; is a lymphocyte proliferation
Child terms with annotated genes: T cell homeostatic proliferation (1); T cell proliferation involved in immune response (5); immature T cell proliferation (4); gamma-delta T cell proliferation (1); alpha-beta T cell proliferation (5); activated T cell proliferation (8); memory T cell proliferation (1)
